Gene list: entry into other organism involved in symbiotic interaction
Species: Homo sapiens
Database: Harmonizome dataset GO Biological Process Annotations
Description: Penetration by an organism into the body, tissues, or cells of a second organism, where the two organisms are in a symbiotic interaction. (Gene Ontology, GO_0051828)
Link: http://amigo.geneontology.org/amigo/term/GO:0051828
Set type: biological process
Association: gene-biological process associations from curated gene annotations
Measurement: association by literature curation

Genes (49):
- ACE2 (angiotensin converting enzyme 2)
- ANPEP (alanyl aminopeptidase, membrane)
- AXL (AXL receptor tyrosine kinase)
- CCR5 (C-C motif chemokine receptor 5)
- CD4 (CD4 molecule)
- CD55 (CD55 molecule (Cromer blood group))
- CD81 (CD81 molecule)
- CLEC4M (C-type lectin domain family 4 member M)
- CLEC5A (C-type lectin domain containing 5A)
- CXADR (CXADR cell adhesion molecule)
- CXCR4 (C-X-C motif chemokine receptor 4)
- DAG1 (dystroglycan 1)
- DPP4 (dipeptidyl peptidase 4)
- DYNLT1 (dynein light chain Tctex-type 1)
- EPS15 (epidermal growth factor receptor pathway substrate 15)
- GAS6 (growth arrest specific 6)
- GRK2 (G protein-coupled receptor kinase 2)
- GYPA (glycophorin A (MNS blood group))
- HAVCR1 (hepatitis A virus cellular receptor 1)
- HYAL2 (hyaluronidase 2)
- ICAM1 (intercellular adhesion molecule 1)
- ITCH (itchy E3 ubiquitin protein ligase)
- ITGA2 (integrin subunit alpha 2)
- ITGAV (integrin subunit alpha V)
- ITGB1 (integrin subunit beta 1)
- ITGB3 (integrin subunit beta 3)
- ITGB6 (integrin subunit beta 6)
- ITGB7 (integrin subunit beta 7)
- KPNA3 (karyopherin subunit alpha 3)
- NECTIN1 (nectin cell adhesion molecule 1)
- NPC1 (NPC intracellular cholesterol transporter 1)
- NUP153 (nucleoporin 153)
- PPIA (peptidylprolyl isomerase A)
- PVR (PVR cell adhesion molecule)
- SERPINB3 (serpin family B member 3)
- SIVA1 (SIVA1 apoptosis inducing factor)
- SLC1A5 (solute carrier family 1 member 5)
- SLC20A2 (solute carrier family 20 member 2)
- SLC52A1 (solute carrier family 52 member 1)
- SLC52A2 (solute carrier family 52 member 2)
- TNFRSF14 (TNF receptor superfamily member 14)
- UVRAG (UV radiation resistance associated)
- VAMP8 (vesicle associated membrane protein 8)
- VPS16 (VPS16 core subunit of CORVET and HOPS complexes)
- VPS18 (VPS18 core subunit of CORVET and HOPS complexes)
- WWP1 (WW domain containing E3 ubiquitin protein ligase 1)
- WWP2 (WW domain containing E3 ubiquitin protein ligase 2)
- XPR1 (xenotropic and polytropic retrovirus receptor 1)
- ZNF639 (zinc finger protein 639)
